# BMP receptor binding

Organism: Xenopus laevis
Source: Gene Ontology annotations
Aspect: molecular function
Evidence codes: IDA direct assay

Binding to a BMP receptor.

Genes annotated directly (1):
- elapor2.L (endosome-lysosome associated apoptosis and autophagy regulator family member 2 L homeolog): enables, IDA PMID:21177533

Identifier: GO:0070700
Synonyms: bone morphogenetic protein receptor binding
Parent terms: is a transmembrane receptor protein serine/threonine kinase binding
